Organism: Arabidopsis thaliana
Source: Gene Ontology annotations
Aspect: molecular function
Evidence codes: EXP inferred from experiment; IDA direct assay; IEA electronic annotation; IMP mutant phenotype

Genes annotated directly (2):
- CYP724A1 (cytochrome P450, family 724, subfamily A, polypeptide 1): enables, IMP PMID:22196800
- DWF4 (Cytochrome P450 superfamily protein): enables, IDA PMID:11319239; IDA PMID:16460510; EXP PMID:9490746; IEA

GO term: steroid 22S-hydroxylase activity
Catalysis of the reaction: a C28-steroid + O2 + reduced NADPH--hemoprotein reductase = a (22S)-22-hydroxy C28-steroid + H+ + H2O + oxidized NADPH--hemoprotein reductase. Also catalyzes the C-22 hydroxylation of a variety of C27 and C29 steroids.
Identifier: GO:0160191
Synonyms: steroid C-22 hydroxylase activity
Parent terms: is a steroid hydroxylase activity; is a oxidoreductase activity, acting on paired donors, with incorporation or reduction of molecular oxygen, reduced flavin or flavoprotein as one donor, and incorporation of one atom of oxygen
